Organism: Homo sapiens
Source: miEAA, miRWalk GO mature

microRNAs (26):
hsa-let-7b-5p hsa-miR-10a-5p hsa-miR-10b-5p hsa-mir-1258 hsa-miR-1258 hsa-miR-1260b hsa-miR-155-5p hsa-miR-16-5p hsa-miR-185-5p hsa-miR-191-5p hsa-miR-192-5p hsa-miR-193b-3p hsa-miR-215-5p hsa-miR-26b-5p hsa-miR-331-3p hsa-miR-335-5p hsa-miR-34a-5p hsa-miR-455-3p hsa-miR-484 hsa-miR-615-3p hsa-miR-671-5p hsa-miR-7-5p hsa-miR-760 hsa-miR-769-5p hsa-miR-92a-3p
hsa-miR-93-5p

microRNA set: GO0043169 cation binding
